Organism: Gallus gallus
Source: miEAA, miRBase Cluster precursor

microRNAs (3):
- gga-mir-124a
- gga-mir-124c
- gga-mir-1714

microRNA set: chr2 114701957 114705048
